Compounds and their targets, Probes & Drugs
Organism: Homo sapiens

AM-A3: ESR1 (cellular pActivity 8.96)
TTC-352: ESR1 (cellular pActivity 9.1)
ERD-2279: ESR1 (cellular pActivity 9.1)
ERD-1099: ESR1 (cellular pActivity 9.1)
DIHYDRORALOXIFENE: ESR1 (cellular pActivity 9.28); ESR2 (cellular pActivity 9.28)
ERD-3111: ESR1 (cellular pActivity 9.3)
PD140863: ESR1 (cellular pActivity 9.34)
ICX5608998: ESR1 (cellular pActivity 9.52); ESR2 (cellular pActivity 9.52)
PD224653: ESR1 (covalent)
PD224654: ESR1 (covalent)
PD224656: ESR1 (covalent)
PD224657: ESR1 (covalent)
PD224658: ESR1 (covalent)
PD224659: ESR1 (covalent)
PD224824: ESR1 (covalent)
PD224825: ESR1 (covalent)
PD224827: ESR1 (covalent)
ERD-308: ESR1 (degrader, antagonist; cellular pActivity 9.57)
AMCENESTRANT: ESR1 (degrader; biochemical pActivity 6.66; cellular pActivity 8.74; drug target); ESR2 (cellular pActivity 8.07)
Vepdegestrant: ESR1 (degrader; biochemical pActivity 8.0; cellular pActivity 8.7); CRBN (cellular pActivity 8.7)
PhIP: ESR1 (inhibitor)
PD005530: ESR1 (inhibitor)
Indazole-Cl: ESR1 (inhibitor)
PD005827: ESR1 (inhibitor)
PIPENDOXIFENE: ESR1 (inhibitor; biochemical pActivity 7.54; cellular pActivity 9.41); ESR2 (inhibitor; biochemical pActivity 7.4)
PD005219: ESR1 (inhibitor; cellular pActivity 6.93)
PD195155: ESR1 (inhibitor; covalent)
STX: ESR1 (modulator)
ZINDOXIFENE: ESR1 (modulator)
PROMESTRIENE: ESR1 (modulator)
PANOMIFENE: ESR1 (modulator)
ACOLBIFENE: ESR1 (modulator; biochemical pActivity 10.24; cellular pActivity 9.95; drug target); ESR2 (modulator; biochemical pActivity 10.24; cellular pActivity 9.95; drug target)
FISPEMIFENE: ESR1 (modulator; drug target); ESR2 (modulator; drug target)
CHF4227: ESR1 (modulator; drug target); ESR2 (modulator; drug target)
AC-186: ESR2 (agonist; biochemical pActivity 8.22); ESR1 (agonist; biochemical pActivity 5.3)
FERb 033: ESR2 (agonist; biochemical pActivity 8.24; cellular pActivity 8.32); ESR1 (cellular pActivity 7.72)
PRINABEREL: ESR2 (agonist; biochemical pActivity 8.3; drug target); ESR1 (agonist; biochemical pActivity 5.92)
ERB-196: ESR2 (agonist; biochemical pActivity 8.57); ESR1 (biochemical pActivity 6.68)
WAY 200070: ESR2 (agonist; biochemical pActivity 8.7); ESR1 (agonist; biochemical pActivity 6.81); HDAC6 (biochemical pActivity 6.07)
OSPEMIFENE: ESR2 (antagonist; biochemical pActivity 6.39); ESR1 (agonist, antagonist; biochemical pActivity 6.42)
